Disease: maple syrup urine disease type IB
Species: Drosophila melanogaster
Database: Alliance of Genome Resources disease annotations
Description: A maple syrup urine disease that is characterized by mental and physical retardation, feeding problems, and a maple syrup odor to the urine and that has material basis in homozygous or compound heterozygous mutation in the BCKDHB gene, which encodes a subunit of the branched-chain alpha-keto acid dehydrogenase complex (BCKDC), on chromosome 6q14.
Identifier: DOID:0061206
Synonyms: BCKDHB-related condition; BCKDHB-RELATED DISORDERS; MAPLE SYRUP URINE DISEASE, CLASSIC, TYPE IB; maple syrup urine disease, type 1B; MSUD1B
Parent terms: is a autosomal recessive disease; is a maple syrup urine disease
Evidence codes: IEA electronic annotation

Associated genes (1):
- BckdhB (Branched chain keto acid dehydrogenase E1 subunit beta): implicated via orthology, IEA based on BCKDHB (Hsa), Bckdhb (Mmu)
